Organism: Homo sapiens
Source: Enrichr library COMPARTMENTS Curated 2025
Set type: proteins located in a subcellular compartment
Resource: https://compartments.jensenlab.org/Search

Genes (1000):
PEF1, FOXO3, RAB33B, FFAR4, GGA1, VPS37B, ATP13A2, TF, SLC44A2, TMEM67, TMC6, MCFD2, NCSTN, LAMTOR1, SZT2, PLOD1, PRNP, PAQR4, EMC6, GPR155, ABCA3, ARL13B, PRCD, LNPEP, COG7,
ADGRG3, AREG, SAR1B, COASY, GALNT3, WNT3, ATP6V1A, PIP4P2, SLC39A8, TMEM163, PLD6, RPS28, MCEMP1, TRABD, CP, EGF, CFTR, TMEM179B, MRC1, ZFYVE1, MGST3, MAP1LC3B, FOLR2, PGAP4, VASN,
RAB11FIP4, CHST4, ATP7A, FAR2, STARD7, OCLN, GALNT14, APPL1, LILRB2, ATG4B, SLC35D2, MUL1, SFTPA2, GCNT3, MOGAT1, VAMP3, ABCC4, KDELR2, ARHGAP26, LALBA, RAB11FIP5, MIOS, TGOLN2, LRRC8E, WSCD1,
ARMH3, ATG16L1, PCSK9, GALNT10, VPS37D, DIAPH1, TRIP11, CMTM6, MON2, CACNG2, GNPTAB, EPHB1, FUT3, PSEN1, GOLGA7, HMOX2, SNX2, IL7R, SLC9A3, RAB1B, PLOD2, WDR41, HHIP, SLC39A14, PI4KB,
PEX11G, GNB4, ARHGAP10, NCALD, KIF1B, GRM6, HOOK2, PDIA3, FCGR2A, ST6GAL2, CREB3L3, GALNT6, RNF144A, ST6GALNAC3, RAB39A, ANPEP, TMED9, BID, IRF7, SLC31A2, SELENOP, NHLRC1, AP4B1, ABHD17A, CPT1B,
CLCN6, TBC1D20, IMMT, RPL27, RND3, IFITM2, TUFM, ABCB9, FAM170B, RAB18, FUT1, ABCA12, PEX11B, CHST7, TM6SF1, SNX6, ARMC12, CEACAM21, NANOS3, CNOT1, GALNT18, GALNT1, KIR2DL4, NME3, PCDH7,
SLC39A13, PIK3R4, CD74, DAGLB, UGT2B28, CHST10, JMY, SNX4, VPS18, SMPD4, CTNS, NFAM1, VPS33A, SLC5A7, ENPP4, SFXN2, NPC1, FKTN, ATAD1, PCSK7, PNPLA8, GORASP2, SCAMP5, LRPPRC, DHRS4,
LAMTOR4, MFSD8, BET1L, RPTOR, A4GNT, MICOS10, GPR137, SLC9A9, MYCBP2, IZUMO1, CYTH1, MGST1, WDR11, PRCP, NBR1, PGAP1, SLC15A3, CAV1, CHMP2A, RAB11FIP2, ALDH3A2, PTRH2, PTPRS, PMEL, RNF125,
GOSR1, ARL8A, RET, ST3GAL2, HIP1R, ATP11C, INS, REP15, DRD5, CXCR1, VDAC1, STK10, SEC13, PLAUR, IFT20, DEGS1, VPS37C, PXMP4, TMX3, SCNN1A, TOMM6, FABP5, AP1S3, ABCA6, KREMEN2,
TRIM23, TFE3, GALNT9, GABRA2, ENO1, SERPINA5, RPS27A, DAB2, ACACB, PDGFA, CTSD, SCAMP2, CLIP3, PRKCSH, RAB31, CHPT1, CYP27B1, JPH4, GOLPH3L, TMF1, PIP4P1, TMEM184A, MAOA, CD274, HLA-DMA,
CD207, RRAGA, VPS41, WNT7A, RUFY1, KCNH1, PLPP3, HPS6, AFTPH, NDUFA2, NMNAT2, GALNT15, VAMP8, TMEM175, MMD2, TBC1D7, CISD2, COG1, FTCD, SPPL2B, RAP2A, GDNF, FAR1, ANGEL1, NLRX1,
GRIA4, SLC35F6, TEPSIN, MYO19, CHMP2B, AZU1, DTNBP1, PLD3, CALR, GPR161, CHST1, SLCO1B1, SLC30A10, GABARAPL2, MFSD1, SNX1, TYR, RAB8B, ITFG2, CHST11, SNX10, TTC1, MFF, TIGAR, EPHA4,
CHMP7, NAA60, RAB4B, FRMPD3, QTRT2, OSBPL6, SLC9A5, TM6SF2, DIPK2A, TMEM108, ATP6V0C, BAIAP3, CREB3L4, GLIPR2, P2RX1, RAB12, PGAP2, LAPTM4A, TM4SF5, ATP2C1, LY96, MS4A3, B4GALT4, RAB37, SLCO4C1,
MTCH2, PLA2G4A, CPT1A, BBS4, SPART, DECR2, PDE2A, BORCS7, MICALL1, SGMS2, SLC35B3, PECAM1, GNAQ, TMEM79, C3AR1, SLC35G2, ITGAL, RPS6KB1, MFSD12, BBS5, AGPAT5, NDST2, OTOF, HID1, SNAP29,
VDAC2, OLR1, SLC35A2, CD1E, RASGRP1, LZTR1, B4GALT2, ARFGEF2, ST6GAL1, MACO1, GRN, NDRG1, GLIPR1, FUT2, IFITM3, HADHB, HVCN1, ITGB2, RMDN3, GUCY2F, SPACA4, SNX16, LRRC8A, BAX, BCL2L11,
ITPRIP, CLEC4D, RAP1GAP, CHST2, ATP11B, MICOS13, TMEM9, ATP6V0A4, SEC31A, GABARAP, SPATA19, NAPG, RHOT1, MIEF2, NSG2, GRIA2, SLC35C1, RAB11FIP1, CDC50A, SLC35A3, SLC7A14, SPIRE1, KDELR1, SLC44A1, FKRP,
GPLD1, AP1M2, MICAL1, MSTO1, BACE1, RASSF9, PICK1, GCNT4, FBXL4, SIDT2, GBA1, CHSY3, RAB35, SCAP, CD9, WASHC2A, IQGAP2, RAB3D, MYMK, STIM1, HACE1, B4GAT1, SLC66A1, ZDHHC11, ATG9A,
GOLGA3, CLEC4E, ATP8A1, CTSC, HSPA9, GPSM1, COPB2, DSEL, BBS7, PDGFC, RAB8A, TAB1, GPAM, NIPSNAP2, STAB2, LARGE2, NEU4, ANTXR2, MARCO, VPS28, PNKD, ZDHHC3, TSPO, CD8B, SYBU,
MLEC, AGPAT3, PI4K2B, CSNK1D, BCL2L1, SNX3, GORASP1, DHRS7B, RTN4IP1, RAB10, CHST5, SREBF1, NOTCH3, VMA22, FIS1, DMPK, SNX18, DOK3, TSPAN32, SLC15A4, HAX1, LPCAT1, VPS35, UBC, GRK2,
VPS4B, CD109, DCSTAMP, HPSE, SPACA3, ACP3, GGA2, ACRBP, CLCN4, WDR91, PEX14, KLHL12, MALL, FIG4, CRACR2A, MEAK7, SNX20, CUZD1, SNX8, DHRS7C, PXMP2, RIC3, RMC1, MIMS2, QSOX1,
GPR137C, AIFM2, TMEM115, LAPTM5, STEAP3, PMEPA1, PRKD1, SPPL3, ZFYVE9, RPS26, PIP5K1C, ARF4, EEA1, ARL6, TRAF3, ASAP1, SLC45A2, ATRAID, RAB15, VPS13A, FCER1G, ATP11A, HLA-DMB, PLA2G4B, WNT7B,
KXD1, MARCHF2, ZDHHC20, NEU3, TSC1, SPATA18, COG4, STBD1, ACBD3, RPS29, MMP28, MTMR4, JPH3, C5AR1, SGMS1, APOB, SPNS1, LAPTM4B, TYRP1, STARD3NL, MARCHF5, ANXA2, IGF2R, BSG, PROS1,
CACNG3, A4GALT, DMTN, BORCS6, AP2A2, SPHK1, ERGIC2, OR51E2, CHMP6, HS3ST3A1, GDAP1, EBAG9, LARGE1, VAMP4, FPR2, SLC35A5, CNIH3, DNM1L, CLCN7, MREG, VLDLR, FUNDC1, MBTPS1, MYO7A, BET1,
CAMK2B, MANEA, CHMP4B, RNF13, NKG7, ZDHHC8, RER1, ATP13A4, VPS26A, RAB6B, INSR, TRPM2, CD4, SNF8, SPHK2, ARCN1, ATP6V0D2, PEX7, MTOR, EMD, SCYL1, SLC30A5, MCTP1, ARFIP1, TMEM150C,
ST6GALNAC1, MAPKAP1, MYO1B, COL7A1, PEX12, PEX11A, ABCA2, ABHD6, CEACAM1, DELE1, HIP1, STEAP2, LRRK2, TFEB, TECPR1, NDUFC2, ANTXR1, SLC2A3, PIKFYVE, FPR1, RHOD, MOGAT3, KCNK6, EHD2, SPAAR,
ZDHHC19, AGPS, VPS33B, CLN5, CXCR2, SLC17A5, AP1S1, PEX6, MYOC, UBIAD1, ABCD1, SLC25A46, ABCA5, PEX16, JPH1, RSAD2, ACER2, NSG1, SLC26A9, COLEC12, STAB1, SIRPA, HLA-DRA, TMEM63B, CPNE3,
VAMP1, FUT9, LTC4S, DAGLA, HYAL3, ANXA8L1, B4GALT7, SYNGR2, ANKFY1, MGAT5, ATXN3, CHST14, SLC38A9, TRIM37, SIGLEC5, BTC, MTERF3, PRICKLE1, RNF152, PIGBOS1, BACE2, SLC35D3, TSC2, MGARP, KLHL41,
SVIP, DHCR7, MCOLN1, CSPG5, SLC31A1, MED12, DBH, VPS37A, ZDHHC7, PSENEN, SLC27A2, CAV2, SLA2, WNT1, SLC49A4, FAM20C, RHOBTB1, FCAR, EEF1A1, CAMK2G, ORMDL3, LYSMD3, ACAP2, PLEKHA3, NPRL3,
SLC26A11, MVB12A, PAQR3, SLC37A3, ARF6, PDGFD, CNIH2, ITM2C, ARFGEF1, PTCH1, OSTM1, IZUMO3, RHOG, ZNF260, CCDC136, NFASC, EHD3, SEC24C, SEMA4C, RAB38, GNB2, ATP6V1B2, BBS9, FLCN, ATP7B,
CYTH3, STOM, CD3D, CNIH1, UNC93B1, BAD, CABP1, VPS39, DYNLL1, COG5, CASD1, CDIP1, ZFYVE28, FATE1, STX4, SORT1, OSBP, RRAGC, SLC35B2, GAA, GNA11, SLC38A7, GPAT2, ST8SIA1, PEX13,
IFITM1, ST8SIA2, MFN1, KIF13A, SRP9, SLC18B1, AQP2, KPTN, EXT2, PACSIN2, ARHGAP21, COPE, C1GALT1C1, WNT4, LAMTOR3, CHCHD6, UBB, MYL11, ATP6V0D1, SEC14L2, PEX10, CPNE1, HMOX1, TMEM9B, HLA-A,
PHB2, M6PR, ACSL1, UBXN6, RHBDF1, TMEM106B, NAT8, SYNE4, ATP6V1D, RAB32, RAB26, TFRC, ALDH3B1, DYNC1LI1, NOSIP, CHORDC1, GNAT1, VMA12, TCTN2, WASL, RAB1A, WASHC5, GHRHR, TLR8, TMEM192,
RAP2B, TMEM38A, SPARC, ANXA6, PYCARD, BBS1, TPCN2, SEH1L, MOGAT2, IL17RD, ADRB2, EXD2, GPHRA, NCF4, XYLT1, HMGCR, ST8SIA3, GOLGB1, SLC39A4, SEC24D, POMGNT1, PKP1, ATP9A, PIGR, TMEM95,
SEC23A, ACSL4, KDELR3, WNT6, ATP13A3, AP1M1, DEPDC5, CHPF2, ZDHHC17, GPR143, AP2S1, C1GALT1, RHOB, NCKAP1L, SERPINB12, RNF183, FZD2, FAIM2, TPST2, LITAF, TMEM17, ST8SIA4, ITM2B, SNX17, COX14,
FCMR, PML, GLYAT, ST6GALNAC4, ATG14, WNT5B, RAB24, PMAIP1, WWTR1, SRI, STK11IP, CORO1C, CHST13, BNIP1, RNF103-CHMP3, PTPRN2, RNASE1, TMEM109, TBC1D5, SEC24A, RUBCNL, STARD3, UGCG, FNIP1, ATP10B,
RAB43, PEX26, RAB27A, RAB6A, WDR81, MAP4K2, IRAG2, CHST6, VPS36, WNT3A, TNFRSF1A, PEX19, SLC35F1, ENTREP1, AP3M1, MGAT4B, GFY, SH3GLB1, SIRPB1, PTPRB, WLS, LAIR1, PEX3, SYNJ2BP, BCL2,
RHOT2, RHEB, SMIM26, TOMM22, GAL3ST1, SPAG9, ULK1, VAPA, ZDHHC5, TBC1D3I, MIURF, RAB17, WDFY3, SLC35A4, PKD1L1, WHAMM, UBA52, PDGFB, DEPTOR, GPR137B, B4GALT6, VPS25, OCA2, LFNG, GRINA,
SYT9, IQGAP1, SNX5, CLEC12A, CHCHD3, RFFL, ERBB2, ATP2A1, PLA2G4E, ACE2, XYLT2, DNM2, CA4, HBEGF, ITGB1, GPR108, SLC17A7, ATP8B4, SSR4, CIDEB, MGAT4A, DRD1, BMF, PPP2R2B, FLT3,
FZD7, FUT5, IL15RA, PGRMC1, GPR88, EHD4, TMED3, MITD1, CEACAM6, ACSL3, ACER3, TPTE2, WNT5A, IMPDH2, GJA1, EGFR, BNIP3, PEX2, UVRAG, CHST15, SLC17A6, PTGS2, BAK1, RTN1, ADGRE5,
NSF, ARHGAP1, ZNF547, CACNG8, ADAM17, B4GALNT1, SLC2A6, TPST1, FUT6, FUT7, B4GALNT2, RHOF, TOMM34, AMPH, P2RX4, MITF, PTAFR, PECR, LMBRD1, SLC25A17, ENPEP, PDCD6, ANXA3, CYB561A3, SLC9A8

Gene list: BOUNDING MEMBRANE OF ORGANELLE
